# lipid localization

Organism: Rattus norvegicus
Source: Gene Ontology annotations
Aspect: biological process
Further genes annotated only to more specific terms: 355
Evidence codes: IEA electronic annotation; ISO sequence orthology; ISS sequence or structural similarity

Any process in which a lipid is transported to, or maintained in, a specific location.

Genes annotated directly (1):
- Stoml2 (stomatin like 2): involved in, ISS; IEA; ISO

Identifier: GO:0010876
Synonyms: lipid localisation
Parent terms: is a macromolecule localization
Child terms with annotated genes: lipid transport (355)
